# endoplasmic reticulum membrane

Organism: Arabidopsis thaliana
Source: Gene Ontology annotations
Aspect: cellular component
Evidence codes: EXP inferred from experiment; IBA biological aspect of ancestor; IDA direct assay; IEA electronic annotation; IPI physical interaction; ISS sequence or structural similarity; NAS non-traceable author statement; TAS traceable author statement

The lipid bilayer surrounding the endoplasmic reticulum.

Genes annotated directly (193):
- ACD6: located in, IDA PMID:24923602; IEA
- DPMS3: is active in, IBA | located in, EXP PMID:21558543; IEA
- ACBP1: located in, EXP PMID:28500265; EXP PMID:29288621; IEA
- ATI1: located in, EXP PMID:22253227; IEA
- AT1G76520: located in, IDA PMID:22504182; IEA
- BTI1: located in, IDA PMID:20424177; ISS; IEA
- DMP7: located in, EXP PMID:20712629; IEA
- GPAT9: located in, EXP PMID:19539490; IEA
- AT2G44660: is active in, ISS; IBA | located in, ISS; IEA
- AT3G45040: is active in, IBA | located in, EXP PMID:25919390; IEA
- RTE1: located in, EXP PMID:17644624; EXP PMID:17999643; IEA
- AT3G49210: located in, EXP PMID:30729606; IEA
- AT5G65000: located in, EXP PMID:25535363; IEA
- AT2G43850: located in, EXP PMID:27208244; IEA
- RPP1: located in, IDA PMID:16889647
- p24delta5: located in, IDA PMID:18266912; IDA PMID:22577184; IEA
- GNA1: located in, EXP PMID:22329777; IEA
- PHO2: located in, EXP PMID:22634761; EXP PMID:24122829; IEA
- PIN8: located in, EXP PMID:19506555; EXP PMID:20439545; EXP PMID:22540348; EXP PMID:22760640; 2 more
- NTM1: located in, IDA PMID:17098812
- BZIP60: located in, IDA PMID:19017746; IEA
- ACA2: located in, IDA PMID:10823962; IEA
- VAP27-2: is active in, IBA | located in, IDA PMID:11907339; IEA
- SERK1: located in, EXP PMID:16231101; IEA
- ECA1: located in, IDA PMID:9238019; IEA
- WSD1: located in, EXP PMID:18621978; IEA
- GTG2: located in, EXP PMID:23001037; IEA
- KCR1: located in, EXP PMID:19439572; IEA
- SWEET1: located in, IDA PMID:24027245; IEA
- PSS1: located in, IDA PMID:21554450; IEA
- SUN1: located in, IDA PMID:21294795; IEA
- CYP89A9: located in, IDA PMID:23723324; IEA
- KMS1: located in, IDA PMID:21294794; IEA
- ATSTE14B: located in, EXP PMID:18641086; IEA
- LEW3: is active in, IBA | located in, IDA PMID:19732381; IEA
- ICME-LIKE1: is active in, IBA | located in, IDA PMID:20868530; IEA
- AT2G34250: located in, IPI with SEC61 BETA PMID:29043675; IEA
- ALA2: located in, EXP PMID:20053675; IEA
- CRN: located in, EXP PMID:19933383; IDA PMID:27229734; IDA PMID:28607033; IEA
- AT1G29760: is active in, IBA | located in, EXP PMID:26362606; IEA
- BZIP49: is active in, IBA | located in, ISS; IEA
- AT4G20080: located in, EXP PMID:29259105; IEA
- SEC61 BETA: is active in, IBA | located in, IPI with AT2G34250 PMID:29043675; IEA
- EIN2: located in, EXP PMID:19769567; EXP PMID:22936567; EXP PMID:23070300; EXP PMID:23132950; 3 more
- ICME-LIKE2: is active in, IBA | located in, IDA PMID:20868530; IEA
- ER-ANT1: located in, IDA PMID:18296626; IEA
- SSE1: located in, IDA PMID:16040658; IEA
- AT3G06460: colocalizes with, IDA PMID:30604175 | is active in, IBA
- TSC10A: is active in, IBA | located in, IDA PMID:21421810; IEA
- YUC4: is active in, IBA | located in, IDA PMID:22233288; IEA
- AT5G53730: located in, EXP PMID:23715470; IEA
- SMO2-2: is active in, IBA | located in, IDA PMID:27006488; IEA
- BZIP17: is active in, IBA | located in, EXP PMID:20876872; IEA
- ANT1: located in, IDA PMID:27925655; IEA
- AT1G71360: located in, EXP PMID:25217773; IEA
- SQS2: is active in, IBA | located in, ISS; IEA
- FAD2: located in, EXP PMID:14690501; IEA
- ETR1: located in, IDA PMID:11916973; EXP PMID:19769567; IEA
- AT4G24310: located in, EXP PMID:20712629; IEA
- CLV2: located in, IDA PMID:21051944; IDA PMID:27229734; IDA PMID:28607033; IEA
- RHD4 (Phosphoinositide phosphatase family protein): located in, EXP PMID:12713536; IEA
- AT1G20925: located in, IDA PMID:22504182; IEA
- SPP1: is active in, IBA | located in, IDA PMID:21910031; IEA
- DPMS2: located in, EXP PMID:21558543; IEA
- UTR3 (UDP-galactose transporter 3): is active in, IBA | located in, IDA PMID:19906043; IEA
- KT2/3: located in, IDA PMID:21445098; IEA
- SEC22: is active in, IBA | located in, IDA PMID:21205036; IEA
- HMG1: is active in, IBA | located in, EXP PMID:15618432; IDA PMID:21478440; EXP PMID:8302869; IEA
- ADS2: is active in, IBA | located in, IDA PMID:23175755; IEA
- AT5G55970: located in, IDA PMID:32910530
- AT1G09157: located in, EXP PMID:20712629; IEA
- GTG1: located in, EXP PMID:23001037; IEA
- UTR1: is active in, IBA | located in, IDA PMID:16467298; IDA PMID:19906043; IEA
- AT3G01720: located in, EXP PMID:24914209; IEA
- ALG3: located in, EXP PMID:18567790; EXP PMID:20356820; IEA
- ABCG26: located in, IDA PMID:20732973; IEA
- CTR1: located in, IDA PMID:12821658
- AT3G61720: located in, EXP PMID:29259105; IEA
- AT4G01810: located in, EXP PMID:29390074; IEA
- VAP27-1: is active in, IBA | located in, IDA PMID:11907339; EXP PMID:24909329; IEA
- HOS3-1: colocalizes with, IDA PMID:30604175
- NAC053: located in, EXP PMID:24323506; IEA
- PIN5: located in, EXP PMID:19506555; EXP PMID:20439545; EXP PMID:24692422; IEA
- AT1G27520: located in, EXP PMID:24737672; IEA
- AT4G22755 (methylsterol monooxygenase 1-3): is active in, IBA | located in, EXP PMID:31341004; IEA
- STL2P: is active in, IBA | located in, IDA PMID:9159953; IEA
- KCS6 (3-ketoacyl-CoA synthase 6): located in, EXP PMID:12467640; EXP PMID:18465198; IEA
- CYP94C1: is active in, IBA | located in, IDA PMID:25210037; IEA
- AT4G32680: is active in, IBA | located in, IDA PMID:33443185; IPI with AT4G16444 PMID:33443185
- BAM3: located in, IDA PMID:28607033; IEA
- VAMP723: located in, EXP PMID:15342965; IEA
- SDIR1: located in, IDA PMID:25616872; IEA
- CAT4 (cationic amino acid transporter 4): located in, IDA PMID:24709150
- KCS9: located in, EXP PMID:23585652; IEA
- PPI1: located in, IDA PMID:19796364; IEA
- AT5G14850: is active in, IBA | located in, EXP PMID:24963069; IEA
- FAH1: located in, EXP PMID:22635113; IEA
- AT3G06470: colocalizes with, IDA PMID:30604175 | is active in, IBA
- DWF5: is active in, IBA | located in, IDA PMID:8631902; IEA
- AT5G12420 (O-acyltransferase (WSD1-like) family protein): located in, EXP PMID:30729606; IEA
- CYP94B3: is active in, IBA | located in, IDA PMID:25210037; IEA
- SMO1-1: is active in, IBA | located in, EXP PMID:28500265; EXP PMID:31341004; IEA
- GRL: located in, IDA PMID:23613272
- DAU2: located in, EXP PMID:20712629; IEA
- BTI3: located in, IDA PMID:20424177; IEA
- AT2G28315: located in, EXP PMID:25804536; IEA
- CRT3: is active in, IBA | located in, IDA PMID:19763087
- AT1G77370 (Glutaredoxin family protein): located in, IDA PMID:38394181; IEA
- NET3C: located in, EXP PMID:24909329; IEA
- KCS8: located in, EXP PMID:18465198; IEA
- CYP96A4: is active in, IBA | located in, IDA PMID:38456566
- MIZ1: is active in, IBA | located in, IDA PMID:22285304; IEA
- AT1G16570: located in, EXP PMID:25919390; IEA
- NTL9 (NAC transcription factor-like 9): located in, IDA PMID:24329768; IEA
- EDR2: located in, IDA PMID:17612410; IEA
- PEN3: located in, EXP PMID:29085068; IEA
- SMO2-1: is active in, IBA | located in, IDA PMID:27006488; IEA
- MTPA1: located in, IDA PMID:30150315
- KCS1: located in, EXP PMID:18465198; IEA
- PHO1: located in, EXP PMID:22634761; IEA
- ATERDJ2B: located in, IDA PMID:18718935; IEA
- DMP1: located in, EXP PMID:20712629; EXP PMID:22530652; IEA
- SRC2: located in, EXP PMID:16227454; IEA
- AT2G34380: is active in, IBA | located in, EXP PMID:26362606; IEA
- TAR2: located in, IDA PMID:24460551
- STE14A: located in, EXP PMID:11135111; IEA
- SQS1: is active in, IBA | located in, IDA PMID:18236008; TAS PMID:9363754; IEA
- p24beta2: located in, IDA PMID:22577184
- KMS2: located in, IDA PMID:21294794; IEA
- ATERDJ2A (DnaJ / Sec63 Brl domains-containing protein): located in, IDA PMID:18718935; IEA
- DGAT2: is active in, IBA | located in, IDA PMID:23042274; IEA
- ALA1: located in, EXP PMID:22514601; IEA
- KCS10: located in, EXP PMID:18465198; IEA
- DEK1: located in, IDA PMID:18952779; IEA
- AT5G65980: is active in, IBA | located in, IDA PMID:22504182; IEA
- DPMS1: is active in, IBA | located in, EXP PMID:21558543; IEA
- AT1G71090: is active in, IBA | located in, IDA PMID:22504182; IEA
- ATBETAFRUCT4: located in, EXP PMID:21899678; EXP PMID:23737500; IEA
- maMYB: located in, EXP PMID:21477080; IEA
- AT3G02430: located in, EXP PMID:20712629; IEA
- SMO1-2: is active in, IBA | located in, EXP PMID:29288621; EXP PMID:31341004; IEA
- AT1G80950: located in, EXP PMID:33809440; IEA
- TSC10B: is active in, IBA | located in, IDA PMID:21421810; IEA
- AT2G17500 (Auxin efflux carrier family protein): is active in, IBA | located in, IDA PMID:22504182; IEA
- ATCES1 (Alkaline phytoceramidase (aPHC)): located in, EXP PMID:18643979; EXP PMID:25619405; IEA
- CAT3: located in, IDA PMID:24709150
- PAS2: is active in, IBA | located in, EXP PMID:18799749; IEA
- AT5G01990: is active in, IBA | located in, IDA PMID:22504182; IEA
- ARV2: located in, EXP PMID:16725371; IEA
- CER1 (Fatty acid hydroxylase superfamily): located in, EXP PMID:22773744; IEA
- RTNLB13: located in, IDA PMID:20424177; IEA
- AT1G04150: located in, EXP PMID:29259105; IEA
- SUN2: located in, IEA; ISS PMID:21294795
- BTI2: located in, IDA PMID:20424177; IEA
- CB5-E: located in, NAS PMID:9880378; IEA
- SPP: located in, IDA PMID:18067581; IEA
- AT2G27460: located in, EXP PMID:29390074; IEA
- RWA2: located in, EXP PMID:21212300; IEA
- GP ALPHA 1: located in, IDA PMID:9175885
- PCME: is active in, IBA | located in, IDA PMID:20868530; IEA
- AT4G16444: located in, IDA PMID:28096354; IEA
- CB5-D: located in, NAS PMID:9880378; IEA
- ARV1: located in, EXP PMID:16725371; IEA
- AT5G20500 (Glutaredoxin family protein): located in, IDA PMID:38394181; IEA
- AT5G17980: located in, EXP PMID:29259105; IEA
- FTIP1: located in, EXP PMID:22529749; EXP PMID:29259105; IEA
- RTNLB3: located in, IDA PMID:20424177; IDA PMID:26353761; IEA
- AT2G32280: located in, EXP PMID:29139551; IEA
- FAAH: located in, EXP PMID:18643971; IEA
- AT5G12970: located in, EXP PMID:29259105; IEA
- PP5.2 (protein phosphatase 5.2): located in, IDA PMID:12972652; IEA
- CPK2: located in, IDA PMID:11891256; IEA
- AT5G43710: located in, EXP PMID:24737672; IEA
- AT2G16530: located in, EXP PMID:26628744; IEA
- PVA12: is active in, IBA | located in, EXP PMID:19207211; IEA
- PIN6: located in, EXP PMID:19506555; EXP PMID:23437008; IEA
- AT5G16460: is active in, IBA | located in, EXP PMID:26362606; IEA
- AT3G61560: located in, IDA PMID:26353761; ISS; IEA
- AT1G80510: located in, IDA PMID:27925655; IEA
- DMP2: located in, EXP PMID:20712629; IEA
- ALG10: located in, EXP PMID:21707802; IEA
- HAP2: located in, EXP PMID:17079265; IEA
- CER10: located in, IDA PMID:15829606; IEA
- AT1G22882: located in, EXP PMID:25217773; IEA
- GPT1: located in, EXP PMID:32111666; IEA
- TPR7 (Tetratricopeptide repeat (TPR)-like superfamily protein): located in, IDA PMID:22899711; IEA
- AT1G06360: is active in, IBA | located in, IDA PMID:33890667; IEA
- ALA3: located in, EXP PMID:20053675; IEA
- NAC017 (NAC domain containing protein 17): located in, IDA PMID:24045017; IEA
- PGPS2: located in, IDA PMID:24632290; IEA
- ATI2: located in, EXP PMID:22253227; IEA
- ADS1: is active in, IBA | located in, IDA PMID:23175755; IEA
- NAC13: located in, IDA PMID:24045019; IEA

Genes annotated directly: located in, IEA (244):
AT5G05070, AT1G05440, PRA1.B6, GOS12, AT5G59410, AT5G42000, ERD2, AT1G27350, AT3G10200, AT5G10780, AT1G30890, ALIS5, PRA1.C, ERG28, AT2G21160, AT2G44410, AT2G01240, AXR4, STT3A, EBS5, cPT6, DGL1, ATDAD1, AT1G05220, HYD1,
AT4G18230, IRE1A, AT1G16825, RMA2, AT1G52600, Hrd1B, AT5G46850, MEB2, AT4G14600, CYP90D1, ATR1, AT1G68600, AT1G65270, SLD1, Hrd1A, AMP1, AT3G04470, AT3G48790, AT4G32530, CYP714A2, AT1G05210, AT2G42030, FAH2, PS2, AT3G58030,
CHX23, AT1G19970, AT2G16595, AT1G29310, MAG2, AT3G04830, AT1G06515, GPT, AT5G24350, SIP1;2, P4H5, ERD3, STT3B, ERD2B, KCR2, AT1G01230, AT2G39630, RMA1, AT1G74990, AT5G59770, AT1G69460, AT1G33170, AT1G26690, AT1G29060, QUL1,
AT5G51880, AT5G45560, HK3, PNT1, ALIS1, AT1G57620, AT1G27330, PRA8, SETH1, LPLAT2, AT3G29070, AT4G01730, AT3G12587, QUL2, AT5G11560, SAC8, AT2G45750, AT1G67420, LPR2, PRA1.A1, ETR2, AT2G43200, AT1G16040, P4H2, AT1G63110,
AT4G38790, AT1G20970, AT1G14010, AT1G76530, AT3G10780, AT5G28220, TSPO, BS14A, AT3G25160, AT5G14030, AT3G48570, EIN4, AT2G18770, AT1G48440, ECA2, CYP79A2, PS1, NHX1, AT1G19310, MGT7, AT4G10440, AT5G58000, AT5G58784, AT1G54320, CYP83A1,
AT1G11905, AT1G75760, DES-1-LIKE, cPT8, PAS1, ECA4, STE1, AT5G42570, AT3G62560, RMA3, SPT1, SIP1A, ABCA9, AT2G30942, CPT, AT4G28430, AT2G21190, AT5G05670, NIP2;1, AT1G76400, AT2G03290, SLD2, AT1G54110, CYP79F2, AT3G22290,
RL2, AT2G42700, AT1G11880, DAD2, AT1G47640, AT1G26200, AT2G20590, AT5G17670, AT2G01720, LEW1, PRA1.H, AT4G30500, AT1G09580, AT2G46170, LPR1, CB5-C, AT3G51070, AT4G40042, PARVUS, ROT3, AT1G61790, ATZW10, AT2G43420, AT1G78720, HK2,
AT1G11560, HAP6, ATR2, CER3, AT1G72960, AT1G05780, ACBP2, AT5G07630, AT4G27870, AtSec20, AT2G29020, AT3G07180, AT2G23780, AT1G78800, AT5G04270, AT3G27325, AT4G24920, AT3G20870, SARA1A, TT7, LPLAT1, LPAT2, AT3G09455, ATBET12, MEB1,
KAO2, ERS1, AT1G73200, AT3G62360, FAD3, AT3G15710, IRE1-1, CB5-B, AT4G26710, DPL1, AT5G60460, CYP88A3, AT4G04200, AT1G17820, AT5G52980, AT5G50460, AT5G19740, AT3G56080, AT5G20660, SIP2;1, WOL, AT3G02590, LCB1, LCB2, QC,
AT1G78895, ARG1, AT1G12730, CYP714A1, AT2G32380, RHD3, ATSAC1B, P4H13, AT3G55600, AT5G02502, AT3G04970, ERS2, AT2G25610, PRA1.G2, PSD3, CYP79F1, SPK1, AT5G49540, PLMT

Genes annotated directly: is active in, IBA (75):
- NPSN13 (Putative plant snare 13)
- AT5G08250 (Cytochrome P450 superfamily protein)
- AT5G49945 (hypothetical protein (DUF1682))
- AT4G02690 (Bax inhibitor-1 family protein)
- NPSN12 (Putative plant snare 12)
- CYP96A10 (cytochrome P450, family 96, subfamily A, polypeptide 10)
- CER9 (RING/U-box superfamily protein)
- VTI1B (Vesicle transport v-SNARE family protein)
- AtIPCS1 (Inositol phosphorylceramide synthase 1)
- UTR2 (UDP-galactose transporter 2)
- AT4G18260 (Cytochrome b561/ferric reductase transmembrane protein family)
- CYP86A7 (cytochrome P450, family 86, subfamily A, polypeptide 7)
- CYP96A11 (cytochrome P450, family 96, subfamily A, polypeptide 11)
- SELT (SELT-like protein precursor)
- CYP96A3 (cytochrome P450, family 96, subfamily A, polypeptide 3)
- UTR5 (UDP-galactose transporter 5)
- CYP96A12 (cytochrome P450, family 96, subfamily A, polypeptide 12)
- AT3G15870 (Fatty acid desaturase family protein)
- CYP86A4 (cytochrome P450, family 86, subfamily A, polypeptide 4)
- CYP96A2 (cytochrome P450, family 96, subfamily A, polypeptide 2)
- CYP94D2 (cytochrome P450, family 94, subfamily D, polypeptide 2)
- CYP86A8 (cytochrome P450, family 86, subfamily A, polypeptide 8)
- POD1 (POLLEN DEFECTIVE IN GUIDANCE-like protein)
- CYP96A8 (cytochrome P450, family 96, subfamily A, polypeptide 8)
- G3Pp5 (Major facilitator superfamily protein)
- AT1G43580 (Sphingomyelin synthetase family protein)
- AT1G24320 (Six-hairpin glycosidases superfamily protein)
- AT4G24330 (hypothetical protein (DUF1682))
- AtIPCS3 (Inositol phosphorylceramide synthase 3)
- CYP94B1 (cytochrome P450, family 94, subfamily B, polypeptide 1)
- CYP96A1 (cytochrome P450, family 96, subfamily A, polypeptide 1)
- MEMB12 (membrin 12)
- BIL4 (Bax inhibitor-1 family protein)
- RBL15 (RHOMBOID-like protein 15)
- AT1G03070 (Bax inhibitor-1 family protein)
- AT4G17580 (Bax inhibitor-1 family protein)
- CYP96A13 (cytochrome P450, family 96, subfamily A, polypeptide 13)
- AT1G12600 (UDP-N-acetylglucosamine (UAA) transporter family)
- YUC1 (Flavin-binding monooxygenase family protein)
- CYP96A5 (cytochrome P450, family 96, subfamily A, polypeptide 5)
- CRT1b (calreticulin 1b)
- CDS1 (CDP-diacylglycerol synthase 1)
- IAR1 (ZIP metal ion transporter family)
- AT2G30890 (Cytochrome b561/ferric reductase transmembrane protein family)
- AT4G32670 (RING/FYVE/PHD zinc finger superfamily protein)
- AT5G49060 (DnaJ heat shock amino-terminal domain protein (DUF1977))
- CYP86C1 (cytochrome P450, family 86, subfamily C, polypeptide 1)
- CDS2 (cytidinediphosphate diacylglycerol synthase 2)
- CYP94B2 (cytochrome P450, family 94, subfamily B, polypeptide 2)
- AT5G59740 (UDP-N-acetylglucosamine (UAA) transporter family)
- AT2G22530 (Alkaline-phosphatase-like family protein)
- FAD5 (fatty acid desaturase 5)
- AT4G29735 (uncharacterized protein)
- CYP94D1 (cytochrome P450, family 94, subfamily D, polypeptide 1)
- CYP86A2 (cytochrome P450, family 86, subfamily A, polypeptide 2)
- SGR4 (Vesicle transport v-SNARE family protein)
- CYP704B1 (cytochrome P450, family 704, subfamily B, polypeptide 1)
- AtIPCS2 (Inositol phosphorylceramide synthase 2)
- CYP86C2 (cytochrome P450, family 86, subfamily C, polypeptide 2)
- AT4G15470 (Bax inhibitor-1 family protein)
- VTI13 (vesicle transport V-snare 13)
- AT1G75000 (GNS1/SUR4 membrane protein family)
- AT4G26770 (Phosphatidate cytidylyltransferase family protein)
- CYP704A1 (cytochrome P450, family 704, subfamily A, polypeptide 1)
- AT4G14730 (Bax inhibitor-1 family protein)
- MEMB11 (membrin 11)
- AT5G47130 (Bax inhibitor-1 family protein)
- FK (Ergosterol biosynthesis ERG4/ERG24 family)
- NPSN11 (Putative plant snare 11)
- AT3G27110 (Peptidase family M48 family protein)
- CYP86A1 (cytochrome P450, family 86, subfamily A, polypeptide 1)
- CYP704A2 (cytochrome P450, family 704, subfamily A, polypeptide 2)
- AT3G46220 (E3 UFM1-protein ligase-like protein)
- CRT1a (calreticulin 1a)
- CYP86C4 (cytochrome P450, family 86, subfamily C, polypeptide 4)

Genes annotated directly: is active in, IBA | located in, IEA (61):
- AT5G48660 (B-cell receptor-associated protein 31-like protein)
- AT1G51270 (vesicle-associated protein 1-4)
- AT5G50650 (Transducin/WD40 repeat-like superfamily protein)
- AT1G06120 (Fatty acid desaturase family protein)
- AT3G20920 (translocation protein-like protein)
- AT2G23830 (PapD-like superfamily protein)
- AT3G07190 (B-cell receptor-associated protein 31-like protein)
- AT3G57340 (DnaJ heat shock amino-terminal domain protein (DUF1977))
- DER2.2 (DERLIN-2.2)
- AT2G23940 (transmembrane protein (DUF788))
- EBS3 (Alg9-like mannosyltransferase family)
- BI1 (BAX inhibitor 1)
- AT1G06090 (Fatty acid desaturase family protein)
- AT5G17250 (Alkaline-phosphatase-like family protein)
- AT1G34640 (peptidase)
- AT5G07960 (asterix-like protein)
- AT5G50550 (Transducin/WD40 repeat-like superfamily protein)
- ADS4 (Fatty acid desaturase family protein)
- AT3G03160 (B-cell receptor-associated-like protein)
- AT2G03510 (SPFH/Band 7/PHB domain-containing membrane-associated protein family)
- AT5G17190 (B-cell receptor-associated-like protein)
- AT5G52270 (SNARE-like superfamily protein)
- AT5G38460 (ALG6, ALG8 glycosyltransferase family)
- CYP86B1 (cytochrome P450, family 86, subfamily B, polypeptide 1)
- FACE2 (farnesylated protein-converting enzyme 2)
- MAMI (membrane-associated mannitol-induced)
- GCS1 (glucosidase 1)
- CYP96A15 (cytochrome P450, family 96, subfamily A, polypeptide 15)
- AT4G00170 (Plant VAMP (vesicle-associated membrane protein) family protein)
- AT1G06100 (Fatty acid desaturase family protein)
- CNX1 (calnexin 1)
- TAG1 (membrane bound O-acyl transferase (MBOAT) family protein)
- AT3G17780 (B-cell receptor-associated-like protein)
- AT5G47180 (Plant VAMP (vesicle-associated membrane protein) family protein)
- AT5G06660 (transmembrane/coiled-coil protein (Protein of unknown function DUF106, transmembrane))
- HMG2 (3-hydroxy-3-methylglutaryl-CoA reductase 2)
- AT3G60540 (Preprotein translocase Sec, Sec61-beta subunit protein)
- BZIP28 (Basic-leucine zipper (bZIP) transcription factor family protein)
- PDR2 (phosphate deficiency response 2)
- DER1 (DERLIN-1)
- AT3G20450 (B-cell receptor-associated protein 31-like protein)
- AT3G44330 (M28 Zn-peptidase nicastrin)
- AT5G05750 (DNAJ heat shock N-terminal domain-containing protein)
- AT4G05060 (PapD-like superfamily protein)
- AT5G07340 (Calreticulin family protein)
- SBH2 (sphingoid base hydroxylase 2)
- SBH1 (sphingoid base hydroxylase 1)
- AT4G21450 (PapD-like superfamily protein)
- AT2G31710 (Vacuolar ATPase assembly integral membrane protein VMA21-like domain-containing protein)
- PHF1 (phosphate transporter traffic facilitator1)
- ALG12 (homolog of asparagine-linked glycosylation 12)
- ERO2 (endoplasmic reticulum oxidoreductins 2)
- AT1G61770 (Chaperone DnaJ-domain superfamily protein)
- AT3G12030 (transmembrane/coiled-coil protein (Protein of unknown function DUF106, transmembrane))
- ATSTE24 (Peptidase family M48 family protein)
- AT3G01380 (sulfatase and phosphatidylinositolglycan class N domain-containing protein)
- AT4G30600 (signal recognition particle receptor alpha subunit family protein)
- DER2.1 (DERLIN-2.1)
- ERO1 (endoplasmic reticulum oxidoreductins 1)
- AT5G51510 (jagunal-like protein)
- AT3G59500 (Integral membrane HRF1 family protein)

Genes annotated directly: located in, ISS; IEA (58):
AT3G28480, AT3G10915, AT4G14160, 3BETAHSD/D1, AT1G20270, ERMO2, AT2G22425, LAG1, AT4G35810, AT4G35820, AT3G23660, AT3G19460, LAG13, AT5G43670, AT1G68230, AT5G36780, AT1G05291, PPI2, AT2G39960, AT5G27430, AT5G03345, AT4G27120, AT2G38995, ATG2, LOH2,
AT3G05230, AT1G72110, AT3G57880, 3BETAHSD/D2, AT5G18900, AT2G15280, AT4G33910, AT5G22490, AT2G21630, FOP1, AT4G32640, AT1G53110, AT3G49200, AT5G16350, AT1G08400, AT3G10260, SAR1B, SAR2, AT1G11500, AT4G25600, AT4G21310, CEF, AT1G05520, AT-P4H-1, AT1G51570,
AT4G01230, AT3G28490, AT3G18260, AT5G36690, AT3G54120, AT5G66060, AT5G53380, AT3G49190

Further genes annotated to more specific terms (29):
AT1G08750 AT2G19340 AT2G47970 AT3G06760 AT3G07140 AT4G12590 AT4G15420 AT4G16710 AT4G17420 AT4G29870 AT4G32130 AT4G35530 AT5G19130 AT5G47420 AT5G51620 AtCDC48B AtCDC48C CDC48 DFR emb2731 G6PD5 NPL41 SETH2 SPPL1 SPPL2
SPPL3 SPPL4 SPPL5 UBC32

Identifier: GO:0005789
Synonyms: ER membrane
Parent terms: is a organelle membrane; part of nuclear outer membrane-endoplasmic reticulum membrane network; part of endoplasmic reticulum subcompartment
Child terms with annotated genes: glycosylphosphatidylinositol-N-acetylglucosaminyltransferase (GPI-GnT) complex (3); ER ubiquitin ligase complex (3); signal peptidase complex (9); oligosaccharyltransferase complex (13); fatty acid elongase complex (2); rough endoplasmic reticulum membrane (14); VCP-NPL4-UFD1 AAA ATPase complex (6); extrinsic component of endoplasmic reticulum membrane (1); GPI-anchor transamidase complex (6); UDP-N-acetylglucosamine transferase complex (1); EMC complex (10); lumenal side of endoplasmic reticulum membrane (6); cytoplasmic side of endoplasmic reticulum membrane (12); perinuclear endoplasmic reticulum membrane (1)
